Organism: Homo sapiens
Source: GenCC gene-disease validity submissions

Genes (2):
- FARSA (phenylalanyl-tRNA synthetase subunit alpha): supportive (autosomal recessive, Orphanet) PMID:31355908 PMID:39766840
- FARSB (phenylalanyl-tRNA synthetase subunit beta): moderate (autosomal recessive, Ambry Genetics); strong (autosomal recessive, Labcorp Genetics (formerly Invitae)) PMID:29573043 PMID:29979980; supportive (autosomal recessive, Orphanet) PMID:30014610; strong (autosomal recessive, PanelApp Australia) PMID:29573043 PMID:29979980

Disease: Rajab interstitial lung disease with brain calcifications 1
Identifier: MONDO:0100215
